Organism: Homo sapiens
Source: Harmonizome dataset WikiPathways Pathways 2024
Set type: pathway
Association: protein-pathway associations from curated pathways
Measurement: association by literature curation

Genes (16):
- CYB5A (cytochrome b5 type A)
- CYP11A1 (cytochrome P450 family 11 subfamily A member 1)
- CYP11B1 (cytochrome P450 family 11 subfamily B member 1)
- CYP11B2 (cytochrome P450 family 11 subfamily B member 2)
- CYP17A1 (cytochrome P450 family 17 subfamily A member 1)
- CYP19A1 (cytochrome P450 family 19 subfamily A member 1)
- CYP21A2 (cytochrome P450 family 21 subfamily A member 2)
- H6PD (hexose-6-phosphate dehydrogenase/glucose 1-dehydrogenase)
- HSD11B1 (hydroxysteroid 11-beta dehydrogenase 1)
- HSD11B2 (hydroxysteroid 11-beta dehydrogenase 2)
- HSD17B3 (hydroxysteroid 17-beta dehydrogenase 3)
- HSD3B1 (hydroxy-delta-5-steroid dehydrogenase, 3 beta- and steroid delta-isomerase 1)
- HSD3B2 (hydroxy-delta-5-steroid dehydrogenase, 3 beta- and steroid delta-isomerase 2)
- POR (cytochrome p450 oxidoreductase)
- SRD5A2 (steroid 5 alpha-reductase 2)
- STAR (steroidogenic acute regulatory protein)

Gene list: Classical pathway of steroidogenesis with glucocorticoid and mineralocorticoid metabolism
Link: https://www.wikipathways.org/pathways/WP4523.html
